Organism: Homo sapiens
Source: KEA3, GTEx.coexp library
Content: genes co-expressed with the kinase across GTEx samples

Co-expressed genes (300):
GPRIN1, RNFT2, NYAP1, PCDHA1, RAB15, SULT4A1, ANK2, GDAP1, CPLX2, GPM6A, IGSF21, OLFM3, WDR7, GRIN1, NAP1L3, TTBK1, LZTS3, KCTD8, KCNIP4, STXBP1, MIR124-2HG, NMNAT2, YWHAG, NOS1AP, VAMP2,
SNCB, DPP6, CLVS2, BRSK1, C14orf132, EID2B, GNG3, PPP2R5B, CLVS1, SCAMP5, PRRT1, TRIM46, KIF3C, KIF3A, NDRG3, SYT1, CACNG2, RPS6KL1, TRIM9, FRMPD4, CACNA1B, OPCML, LINC02389, SMIM18, MOAP1,
B4GALNT1, GPR158, KCNJ9, ATP2B2, ATL1, DNM1, GLRB, ACTL6B, TAGLN3, DYNC1I1, NDRG4, FAM171A2, SEPTIN3, FAM234B, CEND1, GABRB3, TMEM59L, APBA2, GPR137C, FAM120A2P, RALYL, REEP2, CNTNAP1, TMEM240, SVOP,
ADAM22, RAB3A, LRRTM3, CDK5R1, CAMK2B, PCLO, AASDHPPT, SLC7A14, LHFPL4, HPCAL4, ATP6V1G2, KRT222, B4GAT1, ATP1A3, MICU3, PTPRR, OIP5-AS1, CADPS, STX1B, GDI1, RIMS1, UNC5A, MAPT, KCNQ2, CDH10,
BRINP1, GPR162, PPM1H, KIF1A, DNM1L, STMN2, AAK1, TTC7B, KIF1B, PABPC1L2B, UNC13A, PHYHIP, GAP43, CELF4, ASIC2, CACNB4, LINC01963, PPP1R3F, FAM241B, PREPL, KIAA0408, ACSL6, CLIP3, SLC35F3, PRNP,
CALN1, TSPYL1, RHBDL1, SAMD14, CTXN2, HTR5A, CLASP2, MAP1B, CALM3, PGBD5, AP3B2, KIAA0513, CLEC2L, CHRNB2, SLC6A17, NDST3, CALM1, APBA1, FAM131B, CEP15, DIRAS2, GRIK2, SPOCK2, SCAMP1, DLGAP1,
CCDC184, ANKRD34C-AS1, FAIM2, GDAP1L1, MAGEE1, GABRB2, RAB39B, AMPH, TMEM132E-DT, SYNGR1, RPH3A, FBLL1, EFR3B, MYT1L, SCN2A, VSNL1, SYT11, BMERB1, FSD1, CNTN1, ELAVL3, ADGRB3, TMEM151B, NAPG, SNAP25-AS1,
PFN2, ATP6V0E2, NRXN1, RTN3, CASKIN1, SYN2, KIF5C, ARHGDIG, GPRASP2, SV2A, RTN1, GRIA2, SCN2B, APBB1, KLC1, CDH18, STXBP5L, ARHGAP44, ENO2, IQSEC2, CNKSR2, DLG4, SLC12A5, ATCAY, SYNJ1,
RGS7, PACSIN1, SYNGR3, TSPYL4, IQSEC3, CA10, ADCY1, CELF5, NKIRAS1, BRSK2, MAP1A, TERF2IP, GABRA1, AMIGO1, PABPC1L2A, PNMA8A, NECAP1, FBXO41, KCNA1, MAP7D2, PSD3, ATP9A, SNAP91, KCNA2, SNAP25,
ABHD14A, ABCG4, BEND6, AGAP2, SEZ6L, CA11, KIAA1549L, SV2B, PAK5, ATP2B3, NAP1L2, NAP1L5, PDZD4, CADM2, FRRS1L, RIMKLA, KLC2, MLLT11, PRKACB, GDPD1, SYT4, FBXO44, RIPPLY2, SLC4A10, GABRG2,
MYO5A, SH3GL2, PRKCZ, DNAJC6, STMN3, NAPB, JPH4, SYT3, GRIA4, TRIM23, MAGEE2, GABBR2, RIT2, TRIM37, GRIN2A, ANKRD46, NSF, LRRTM2, CAMTA1, HMGCLL1, ERC2, HTR5A-AS1, AMER3, INA, SMIM13,
RASGRF1, TCEAL6, TRAPPC6B, ADD2, BSN, MTMR7, RAB6B, NTM, HECW1, SRGAP3, LINC00641, SYT13, DNM3, KIAA0319, SYN1, UNC80, SYP, MAPK8IP2, SPTBN4, RAPGEF4-AS1, GPRASP3, DOCK3, KCND2, ATP6V0A1, CACNG7

Kinase: MAPK9 (mitogen-activated protein kinase 9)
